PMC4122406-pone.0104158.s010.pdf-24-EHF EHF
Homo sapiens, Enrichr library Rummagene transcription factors

Study: PMC4122406
Set type: gene sets mined from supplementary tables of open-access papers
Resource: https://rummagene.com/

Genes (36):
- AGO4 (argonaute RISC component 4)
- AHSP (alpha hemoglobin stabilizing protein)
- EIF5A2 (eukaryotic translation initiation factor 5A2)
- ELANE (elastase, neutrophil expressed)
- ELAVL3 (ELAV like RNA binding protein 3)
- ELAVL4 (ELAV like RNA binding protein 4)
- ELOVL4 (ELOVL fatty acid elongase 4)
- EMCN (endomucin)
- EMILIN2 (elastin microfibril interfacer 2)
- EMILIN3 (elastin microfibril interfacer 3)
- EMX1 (empty spiracles homeobox 1)
- EMX2 (empty spiracles homeobox 2)
- ENG (endoglin)
- ENPP5 (ectonucleotide pyrophosphatase/phosphodiesterase family member 5)
- ENPP6 (ectonucleotide pyrophosphatase/phosphodiesterase 6)
- ENPP7 (ectonucleotide pyrophosphatase/phosphodiesterase 7)
- ENSA (endosulfine alpha)
- ENTPD2 (ectonucleoside triphosphate diphosphohydrolase 2)
- ENTPD3 (ectonucleoside triphosphate diphosphohydrolase 3)
- EOMES (eomesodermin)
- EPB41L1 (erythrocyte membrane protein band 4.1 like 1)
- EPB41L3 (erythrocyte membrane protein band 4.1 like 3)
- EPHA2 (EPH receptor A2)
- EPHA3 (EPH receptor A3)
- EPHA4 (EPH receptor A4)
- EPHA5 (EPH receptor A5)
- EPHA7 (EPH receptor A7)
- EPHB3 (EPH receptor B3)
- EPN3 (epsin 3)
- EPO (erythropoietin)
- EPOR (erythropoietin receptor)
- EPS8L1 (EPS8 signaling adaptor L1)
- EPS8L3 (EPS8 signaling adaptor L3)
- EPX (eosinophil peroxidase)
- ERBB4 (erb-b2 receptor tyrosine kinase 4)
- ESM1 (endothelial cell specific molecule 1)
